CAVIN2 (Homo sapiens): relations recorded in curated interaction databases

CAVIN2 interacts with A1CF (IntAct/BioGRID) [PMID 25416956]; ACIN1 (BioGRID) [PMID 35831314]; ANXA2 (IntAct/BioGRID) [PMID 30021884]; ATL3 (BioGRID) [PMID 35831314]; BCAP31 (BioGRID) [PMID 35831314]; C11orf58 (BioGRID) [PMID 35831314]; CAV1 (IntAct/DIP) [PMID 19262564, 24013648]; CAV2 (DIP) [PMID 24013648]; CAVIN1 (IntAct/DIP/BioGRID) [PMID 24013648, 35831314, 36443833]; CAVIN3 (IntAct/DIP) [PMID 19262564, 24013648]; CC2D1A (BioGRID) [PMID 35831314]; CCAT1 (BioGRID) [PMID 34431227]; CD9 (BioGRID) [PMID 35831314]; COPS2 (BioGRID) [PMID 35831314]; CTCF (IntAct/BioGRID) [PMID 34591612]; DCAF8 (BioGRID) [PMID 35831314]; DOT1L (BioGRID) [PMID 35850772]; DVL2 (BioGRID) [PMID 31340145]; EEF1D (BioGRID) [PMID 35831314]; FAN1 (IntAct/BioGRID) [PMID 26496610]; H2AC14 (BioGRID) [PMID 35831314]; HADHB (BioGRID) [PMID 35831314]; KPNA3 (BioGRID) [PMID 35831314]; KPNB1 (BioGRID) [PMID 35831314]; MACROH2A1 (BioGRID) [PMID 35831314].
CAVIN2 interacts with MAP1B (BioGRID) [PMID 35831314]; MCRS1 (IntAct/BioGRID) [PMID 32296183]; MDC1 (IntAct/BioGRID) [PMID 29656893]; MEN1 (BioGRID) [PMID 35850772]; MIER1 (BioGRID) [PMID 35831314]; MOV10 (BioGRID) [PMID 35831314]; MYO1E (BioGRID) [PMID 35831314]; NPM1 (BioGRID) [PMID 23402259]; NR3C1 (BioGRID) [PMID 31182584]; NUDT18 (IntAct/BioGRID/HPRD) [PMID 16189514]; NUPR1 (BioGRID) [PMID 32780723]; PFKP (BioGRID) [PMID 35831314]; PLEK (IntAct) [PMID 19722192]; PLEKHF1 (IntAct/BioGRID) [PMID 32296183]; PLEKHF2 (IntAct/BioGRID/HPRD) [PMID 16189514]; PRKCA (HPRD) [PMID 9566962]; PRKCZ (BioGRID) [PMID 29491746]; PTTG1IP (BioGRID) [PMID 35831314]; RARA (BioGRID) [PMID 23402259]; REEP5 (BioGRID) [PMID 35831314]; RPL11 (BioGRID) [PMID 35831314]; RPL23A (BioGRID) [PMID 35831314]; RRP15 (BioGRID) [PMID 35831314]; RTN4 (BioGRID) [PMID 35831314]; SLC3A2 (BioGRID) [PMID 35831314].
CAVIN2 interacts with SRPK2 (BioGRID) [PMID 35831314]; SSRP1 (BioGRID) [PMID 35831314]; TCOF1 (BioGRID) [PMID 35831314]; THRAP3 (BioGRID) [PMID 35831314]; TP53 (BioGRID) [PMID 31152661]; TRAPPC6A (IntAct/BioGRID) [PMID 32296183]; TRIM54 (IntAct/BioGRID) [PMID 31391242]; TRIM67 (BioGRID) [PMID 36215168]; TRMT10C (BioGRID) [PMID 35831314]; UBE2O (BioGRID) [PMID 34921745, 36443833]; WBP11 (BioGRID) [PMID 35831314]; ZRANB1 (BioGRID) [PMID 35944360].